isocitrate dehydrogenase (NADP+) activity
Candida albicans SC5314, Gene Ontology annotations

Catalysis of the reaction: isocitrate + NADP+ = 2-oxoglutarate + CO2 + NADPH.

Identifier: GO:0004450
Synonyms: isocitrate (NADP) dehydrogenase activity; isocitrate (nicotinamide adenine dinucleotide phosphate) dehydrogenase activity; isocitrate dehydrogenase (NADP) activity; isocitrate dehydrogenase (NADP-dependent) activity; isocitrate:NADP+ oxidoreductase (decarboxylating); NADP isocitric dehydrogenase activity
Parent terms: is a isocitrate dehydrogenase [NAD(P)+] activity
Aspect: molecular function
Evidence codes: IBA biological aspect of ancestor

Genes annotated directly (2):
- IDP1 (isocitrate dehydrogenase (NADP(+))): enables, IBA
- IDP2 (isocitrate dehydrogenase (NADP(+))): enables, IBA
